Organism: Bos taurus
Source: Gene Ontology annotations
Aspect: molecular function
Evidence codes: IBA biological aspect of ancestor; IEA electronic annotation

Genes annotated directly (1):
- AGMO: enables, IEA; IBA

GO term: glyceryl-ether monooxygenase activity
Catalysis of the reaction: 1-alkyl-sn-glycerol + O2 + (tetrahydrobiopterin/tetrahydropteridine) = 1-hydroxyalkyl-sn-glycerol + H2O + (dihydrobiopterin/dihydropteridine).
Identifier: GO:0050479
Parent terms: is a oxidoreductase activity, acting on paired donors, with incorporation or reduction of molecular oxygen, reduced pteridine as one donor, and incorporation of one atom of oxygen
